GO term: histone H1-4S187 kinase activity
Species: Gallus gallus
Database: Gene Ontology annotations
Description: Catalysis of the reaction: histone H1-4-serine (position 27) + ATP = histone H1-4-phosphoserine (position 27) + ADP.
Identifier: GO:0140191
Parent terms: is a protein serine/threonine kinase activity; is a histone H1 kinase activity
Aspect: molecular function
Evidence codes: IEA electronic annotation

Genes annotated directly (1):
- CDK9 (cyclin dependent kinase 9): enables, IEA
